Organism: Mus musculus
Source: Gene Ontology annotations
Aspect: biological process
Evidence codes: IMP mutant phenotype; ISO sequence orthology

Genes annotated directly (3):
- Nfatc1 (nuclear factor of activated T cells, cytoplasmic, calcineurin dependent 1): acts upstream of or within, IMP (occurs in cardiovascular system) PMID:19233265
- Pkd1 (polycystin 1, transient receptor potential channel interacting): acts upstream of or within, ISO
- Tie1 (tyrosine kinase with immunoglobulin-like and EGF-like domains 1): involved in, IMP (occurs in dermis) PMID:20223757

GO term: branching involved in lymph vessel morphogenesis
The process of the coordinated growth and sprouting of lymph vessels giving rise to the organized lymphatic system.
Identifier: GO:0060854
Parent terms: is a branching morphogenesis of an epithelial tube; part of lymphangiogenesis
